# Ganglioside GD1b (d18:0/18:1(11Z))

Organism: Homo sapiens
Source: Harmonizome dataset HMDB Metabolites of Enzymes
Set type: metabolite
Association: protein-metabolite associations by manual literature curation
Measurement: association by literature curation

Genes (39):
CD1A, PIGT, CPTP, PIGO, PIGS, CD1C, PIGY, PIGA, PIGC, PIGM, PIGB, PIGV, PIGF, NPC2, PIGK, B3GALT5, CD1D, PIGL, PIGH, GBGT1, PIGZ, CD1E, B3GNT5, GBA2, PIGG,
PIGQ, GM2A, PLEKHA8P1, PLEKHA8, PIGP, LBP, PIGW, CD1B, GPAA1, GLTPD2, PIGU, GLTP, PIGX, PIGN

Link: http://www.hmdb.ca/metabolites/HMDB11811
